microRNA set: CTD-3065J16.9
Species: Homo sapiens
Database: miEAA, NPInter mature

microRNAs (1):
hsa-miR-106a-3p
